# NR4A1 (nuclear receptor subfamily 4 group A member 1)

Organism: Homo sapiens
Source: ChEA3 tissue library, upper GI
Content: genes co-expressed with the factor in samples of this tissue

Co-expressed genes (300):
EGR1, ATF3, BTG2, MTCYBP16, RNF5P1, TBC1D3E, JUN, MYOZ1, UGT2B15, WFDC12, BPIFB2, MUC5B, SMR3B, KPRP, LCE3A, LCN1, TRIM50, DEFB103B, MTCO1P40, FOSB, PLA1A, CCKAR, ZFP36, ALOX12, DEFB103A,
IGKV6D-21, ALDH1A1, CLU, IGFBPL1, DUSP1, CH17-262H11.1, IL33, ATG9B, ERO1A, IGKV1-17, CCL19, AC006548.19, IGHJ6, GATM, RP11-96C23.12, ATP4B, UPP1, RP11-24H1.1, RP11-366M4.15, TMIGD1, CHGA, ACSL1, DNAJA4, TTR, TSEN15P1,
HELT, UCN3, RP11-603J24.7, GCG, HERPUD1, SELE, RPL21P66, RPL23AP89, HNRNPA1P76, CLUHP4, RP11-170N16.1, MTND4P12, CPA4, DEPP1, OPRPN, SPRR2B, RPL12P25, BP-2168N6.3, AC019129.1, JTBP1, ADGRA2, SLC38A8, SIGLEC15, HINT1P1, CTA-242H14.1,
ATP4A, EGF, TIMM8AP1, SELP, AC234582.2, RP11-211A18.1, RPS20P5, MUC6, SPRR3, NEUROD1, MPEG1, FOS, MTND4P20, CAPZA3, CBLIF, C12orf42, LGR5, PRKCG, LYZ, HMGCS2, MUC20P1, IGFBP4, LENG8, RAP1GAP2, RP11-368J21.3,
FOXP4, SYNPO2L, RPS4Y1, SELENOP, ARHGEF39, FLG, NKX2-2, CTSG, HRH2, HSPA6, ZNF365, SPRY2, AC090958.5, CSTA, JUNB, RNF103, CLDN17, IER2, INSM1, CHRM1, LGMN, HLA-DPA1, AC234582.1, RFX6, CRCT1,
RPS16P9, DUSP8P1, WDR6, HLA-DRA, GPBAR1, RP11-697N18.3, IL36A, RP11-589F5.4, TMEM238L, HLA-DQB1, MTND4P24, GPS2P1, INTS3, HEPACAM2, RPL23AP42, TNFRSF14, TAS2R6P, ADCY6, RNASE7, RP11-69M1.4, AZGP1, DKK4, HLA-DRB1, SPRR2D, CD74,
SPINK7, SAMSN1, HTR1B, CKM, CPA3, DUSP5, NSUN5P1, TBC1D3C, C1orf105, PTPRC, RP4-620F22.3, RUSF1, MYO15B, ABCC11, TPCN2, CTD-2267D19.4, QSOX1, ZFPM1, GATD3, PGAM2, SLC60A1, CST3, YPEL5, TSPYL2, NINJ2,
NFKBIZ, VWA5B2, GPR160, IGLV3-27, SOX9, KCNQ1, RP11-274B21.2, CALHM6, GATA5, CYBB, MNDA, RGL3, LILRB5, FAM25A, SLC4A2, CD163L1, ADAP2, RP11-1070A24.1, HLA-DRB4, ZMIZ2, GOLGA8B, NUMA1, GPT2, SULT1C2, VSIG2,
SLC35F3, ASAH1, HMX3, RP11-206L10.2, OR6L2P, OS9, RP11-488L18.4, UGT2A3, TMPRSS11E, LCP2, MGRN1, CRNN, HLA-DMB, UNC5CL, C1QTNF3-AMACR, RPL21P67, KLK13, A2M, AC112198.1, MAP3K8, PCED1B, NDRG2, KLF6, MEIS3P2, HID1,
MYADM, ECM1, CTD-2331H12.5, CTD-2545G14.7, AOC3, TPRG1, TIPE2, FCGR2B, VEGFA, NPAS4, BAG3, NPHP4, MMP27, CTD-2007N20.1, TMPRSS11B, CXCL14, ENG, MYRF, RP11-958N24.2, STARD5, RHOXF1, AF228730.13, BHLHE40, SRMS, COL27A1,
COL2A1, IGKV2-40, ARK2N, LAP3, NOTUM, NAIP, CD53, TNFRSF4, GARIN1A, AC073410.1, RGS2, RASA4, EBI3, KCNK13, RP11-419C5.2, SPRR1B, SMC1B, MTCO1P28, MAL, DLG4, PROM1, LGALS9, PSMB9, TAGAP, RGS5,
RP11-19N8.2, RGS1, SLC38A11, AC105402.3, BMS1P16, EGR4, RP11-43D4.2, SPNS3, IL34, RP11-384K6.6, PPP1R3C, HNRNPH1, MS4A6E, GHRL, PFKL, FAM25C, AP1G2, RPS7P12, RPL36AP15, TRDC, FOXA3, PKD1L2, FBP2, C3AR1, SPRR1A
